# beta-alanine transmembrane transporter activity

Organism: Gallus gallus
Source: Gene Ontology annotations
Aspect: molecular function
Evidence codes: IBA biological aspect of ancestor; IEA electronic annotation

Enables the transfer of beta-alanine from one side of a membrane to the other. Beta-alanine is 3-aminopropanoic acid.

Genes annotated directly (2):
- SLC6A14 (solute carrier family 6 member 14): enables, IBA
- SLC6A6 (solute carrier family 6 member 6): enables, IEA

Identifier: GO:0001761
Parent terms: is a neutral L-amino acid transmembrane transporter activity; is a carboxylic acid transmembrane transporter activity
